microRNA set: renal albumin absorption (GO:0097018)
Species: Mus musculus
Database: miEAA, GO Annotations indirect mature

microRNAs (11):
mmu-miR-706, mmu-miR-15a-5p, mmu-miR-677-5p, mmu-miR-362-5p, mmu-miR-669e-5p, mmu-miR-1933-3p, mmu-miR-301b-3p, mmu-miR-181a-5p, mmu-miR-431-5p, mmu-miR-3074-2-3p, mmu-miR-324-3p
